Stat6 (signal transducer and activator of transcription 6)
Mus musculus, ChIP-Atlas target genes

Method: ChIP-seq peaks within 1 kb of the transcription start site, averaged over public experiments; at most 1,000 genes are listed

Genes ranked by mean peak score (1000):
Socs1 H1f8 Rhoq Zkscan6 Zfp362 Poli Atp10d Oas1c Oas1b Ralgds Bcl6 Irf9 Arf6 Hdac4 Med7 Dynlt4 Btbd19 Ubald2 Elmo2 Sft2d2 Aar2 Cnr2 Plekhf1 Crem D630039A03Rik
Tes Tfec Atl2 Irag2 Picalm Mink1 Zfp623 Ifngr2 Pik3cd Irf2 Zmym6 Ogfr Amdhd2 B9d2 Vrk1 Chac1 Trib1 Hapstr1 Sirt6 Atp6v0b Clpx Dtx3l Lamp1 Afg1l Slc15a3
Parp9 Rrp8 Ilk Gga1 Galm Ilf3 Washc2 Sirpa Psmb10 Zfp91 Lpxn Dvl2 Gm2a Tnfaip3 Cdk4 Bltp3b Ankrd12 Vps33a Lair1 Camta1 Nfe2 Kdm4c Usp3 Asmt Slc36a1
Lpp Il7r Stat2 Cd151 Nme1 Art2b Mfsd1 Trem2 Pdcd1lg2 Stat5a Osgep Apex1 Zfp493 Rad9a Cbr3 Ccr8 Naa35 Elf4 Neurl2 Ctsa Ifi203 Yipf2 Timm29 Retreg2 Cnppd1
Mcoln1 Unk Cln5 Atxn3 Bax Tomt Lamtor1 Ube2b Sestd1 Iqcf1 Lztfl1 Ms4a7 Tigit Mthfr Clcn6 Clint1 Ankrd24 Mmachc Ccdc163 Pilrb1 Tut1 Zbtb40 H2-K1 Gpn3 Fam216a
Manbal Commd9 Zfp292 Cnot4 Klk1b11 Tfpt Prpf31 Dapp1 Nup188 Dolk Rnf24 Parp11 Lbr Pip4p1 Med28 Spns1 Wdr36 Sppl3 Wdr81 Hps1 Ifi204 Vav3 Eef2 Eif4g1 Sspn
Cish Rcbtb1 Nagpa 4921524J17Rik Tm4sf19 Mtdh Gm5544 Fam13b Pros1 Gbp7 Trmo Dhx35 Agpat1 Rpusd4 Sir2l1 Syt12 Stmn1 Nup153 Map3k8 S100a13 S100a1 Camk2d Treml2 Cbl Thrap3
Id1 Ticam1 Zfp207 Rab15 Spink10 Fbxo38 Dpp7 Sgo1 Mpv17l2 Slc2a6 Cln3 Cenpu Rps28 Ndufa7 Ccnyl1 Atp6v0d1 Atg16l1 Wbp2 S100a3 Ablim1 Plekhf2 Tmem126b Cuta Garin3 Cdc37
Slc38a7 Ubxn6 Tlr6 Nptn Matk Slc35a5 Atg3 Arhgap12 Cfap46 Scamp3 Bloc1s1 Mcf2l Srsf3 Orai2 Ip6k1 Rmnd1 Dcph1 Dnajc13 Myo1c Cd52 Nudt9 H2-Q4 Slc49a4 Tnfsf13 Adck1
Dyrk1b Tspan14 Eif5a Dok2 Tnpo2 Gtf2f1 Steap3 Atp6v1h Igtp Sys1 Zzz3 Slc20a1 Nek7 Vdac1 Irgm2 Gzma Pspc1 Or13a19 Srf Ctsz AW549877 Ikzf1 Suz12 Clcn7 Atf4
Fyco1 Tbc1d13 Akap11 Klhl33 Trpm7 D16Ertd472e Ctse Art2a Ubn1 Glyr1 Hmgcl Eftud2 Dnaaf19 Gba1 Hdgfl2 Katnb1 Trmt10a Mttp Mgl2 Eif4e Vps11 Dctn4 Atp6v1c1 Ube2q1 Rmc1
Chil3 Ndel1 P2ry13 Nrbf2 9430038I01Rik Itsn2 Ttc21a Gorasp1 Mapre1 Ifi211 Dnajb9 Grcc10 Hnrnph2 Gla Spryd4 H2-Q9 H2-Q7 Ggps1 Arid4b Mydgf Hexa Btbd8 Hps5 Gtf2h1 Morc2a
Sumf1 Rbm15b Slc37a4 Smc3 Birc3 Trpm3 Armc9 H2-Q8 H2-Q6 Fbxo33 Cltc Slc17a5 Hpgds Slc18a1 Atp6v1b2 Tnip3 Lmna Atosa 2310022A10Rik Ubxn1 Cass4 Lrpprc Nup54 Togaram1 Klhl28
Slc33a1 Gm11541 Gnpda1 Adissp Igf2r Lmtk2 Insig1 Prkcsh Odad3 Stx6 Commd8 Tlr8 Syce1l Cmtm6 Cd84 Socs3 Seh1l Oser1 Gadd45b Commd4 Mien1 B2m Arid5a Top3a Smcr8
Spring1 Rnft2 Pycr2 Tiparp Mob3b Tpp1 Ubtf Tasp1 Ms4a4a Ccl7 Gatb Rnasek Rasal3 Ddx5 Cep95 Phf20 Mtch1 Elk4 Itgax Csk Rragc Sult6b2 C87436 Vps26a Tor1aip2
Chil4 Srsf2 Mfsd11 Erap1 Serf2 Nlrp1b Cst7 Il17d Aff4 Dohh Mapre2 Usp39 Mei4 Supv3l1 Sde2 Tbc1d16 Rpl23 Ccdc40 Ciart Cd164 Ap5z1 Eif4a3 Dock10 Qtrt1 Tecpr2
Cinp Prpf3 Atp11b Ints10 Nmi Birc6 Spty2d1 Cep162 Gid4 Crebl2 Cipc Med13 Aldh3a2 Ints6 Rab21 Dhdds Rps15 Crebrf Adhfe1 Tor3a Ap2m1 Ppp2r5c Vapa Fhit Golga7
Selplg Laptm4b Agtrap Ptprs Xrra1 Spcs2 Prpf39 Alkbh7 Akap7 Ppm1k Rgl1 Arpc5 Kdm6a Snrpa BC024978 Zfyve26 Zbp1 Rad51b Napa Irs2 Gosr2 Bsg Pdcd6 Pcm1 Matcap2
Ranbp2 Scn2b Tmc6 Gns Cndp2 Rpl10 Hnrnpm Dennd4a Pias4 Marchf8 Tef Il1r2 Stat3 Ogfod2 Pmf1 Rbks Babam2 Foxred2 Smndc1 Shmt1 Vdac2 Osbpl8 Hjurp A730008H23Rik Rad50
Iscu Tnrc6b Resf1 Wdr19 Slc26a11 Sgsh Pafah1b2 Chaf1a Gpx1 Pold4 Polr2g Plcxd2 Gabarap Nudcd3 Cdkn1a Gm33887 Anxa6 Anln Dnajc8 Atp5if1 Nup50 Gpr176 Wipf1 Rpl19 Srebf1
Dpp9 Ctla2b Abhd17b 1110059E24Rik Shroom1 Rpp38 Dynlt5 Nabp1 Tnrc6c Cers6 Alg1 Zfp62 Depdc1a Metap1d Max Il2ra Vps54 Rab3gap2 Calr Mphosph9 Mtrfr Ubap2l Ltap1 Akap10 Oas1a
Slc7a2 Stk4 Vps50 Stx4a Slc61a1 Lilrb4b Ubxn4 Gclm Tdg Hcar2 Lsm4 Nsun4 Usp31 Tmem50a Prr13 Cetn3 Rab24 Prelid1 Gaa Cops7a Nsmce1 Espl1 Nrdc Aifm3 Epas1
Zc3h4 Zfp507 Spx Uvrag Mlx Trappc6a Bloc1s3 Tmem19 Surf6 6430548M08Rik Depdc1b Tsc1 Msantd4 Stt3a Plec Ppfibp2 Orc4 Mbd5 Gbp2 Ubap2 Il18rap Rfesd Rbm19 Taf3 U2surp
Rbm15 Shpk Krr1 Ctns Ep300 Galt Dyrk1a Atp6v0e Ctsd Sec11c Vps8 Bbs12 Tars1 Sugct Khsrp Wdr62 Derl1 Fbh1 Ankrd16 Nf2 Slc25a32 Rpl27 Dcaf13 Hmox1 Sc5d
Wwp2 Serpinb6a Ripk1 Ccl6 Eif2s1 Atp6v1d Zfp26 Wdr70 Nuf2 Faf1 Ppp1r16b Otud1 Plekhg1 Tmppe Usp5 Wwox Ptp4a3 Ccar1 Ikzf4 Ahcyl2 Tmem268 Lcp2 Rtn4 Phc2 Nfxl1
Ubtd1 Mms19 Chmp5 Bag1 Septin2 Reep3 Hdlbp Epg5 Tbcel Sfi1 Tbc1d5 Arhgap45 Vps16 Pdcd6ip Pced1a 9430015G10Rik Nbn Adam10 Tbccd1 Sae1 Dnajb11 Arg1 Mrpl44 Srp54c Srp54b
Smyd4 Rpa1 Egln2 Asxl2 Pip5k1a Osbpl9 Atf6b Mysm1 Zc3h11a Zbed6 Slc25a46 Taf6l Arid1a Lilrb4a Tbc1d32 Pard6a Acd Utp18 Mbtd1 Cd96 Arfgef2 Lactb2 Ttk Relb Rabep1
G6pc3 Trim12a Cacul1 Naglu Tmem229b Cdca3 Wdr27 1600012H06Rik Lmnb1 Rgs1 Zfp747l1 Zfp609 Cfdp1 Htra2 Arl6ip1 Txnip Ndfip1 Intu Hagh Rffl Clec7a Sik3 Ptbp1 Arl8b Top3b
Chmp4b Slc9a1 Gtf2ird2 Gpr35 Selenoh Immt Dnajc16 Cyth3 Tnfaip1 Ift20 Zfp729b Mocos Borcs5 Mcrip1 Zpbp Ybx2 Dhrs9 Mff Slc26a2 Parp2 Tent5c Kidins220 Tbc1d15 Scaper Calcoco1
Sgta Mafg Zfp790 Qtgal Orai1 Opa1 Atf1 Pnpo Atp6v0a1 Cry1 Zbtb8os Rbbp4 Gcat Cwf19l2 Trappc2l Galns Ltc4s Aatf Capn10 Gdpgp1 Cib1 Cul5 Sub1 Lsm8 Ric1
Pik3cg Spatc1l Zfp944 Zfp758 Skap2 Rps14 Synrg Mrpl30 Mitd1 Tor1aip1 Kdm3a Tefm Tbk1 Mrpl2 Klc4 Gbp9 Sbno1 Junb Rpl3 Xpnpep3 Stag3 St13 Gpc2 Cnpy3 Washc5
Nsmce2 Tut4 Tmed2 Nsd3 Rin3 Ddx20 Hscb Chek2 Rnf146 Prpf38a Orc1 Tmem258 Nop14 Grk4 Fen1 D17H6S53E Kbtbd7 Kat5 Slc25a33 H4f16 Mcm2 Fam227b Esyt1 Dtwd1 Atic
Rab11fip1 Nagk Eml4 Atf7ip Ndufb5 Mrpl47 Mrpl45 Cox7a2 Bptf Scml4 Rraga Il3ra Aars1 Il16 Abracl Mief2 Lin54 Slmap Pepd Dlg1 Cd200r1 Slfn8 Pcgf5 Vac14 Pdcd2l
Tex264 Mul1 Atp6v0c Tmem222 Yaf2 Mrpl27 Eme1 Gusb Bhlhe40 Odf2 Ciao2b Ccdc126 Trappc8 Prrc2c Il2rb Pank3 Hacd3 Yars1 Tmem131 S100pbp Mapk14 Nrg1 Cpeb4 Rhno1 Dynlt2a2
Dynlt2a3 Foxm1 Tom1l2 Drc3 Zscan22 Vps26c Otud3 A430005L14Rik Zfp658 Ammecr1l Nars2 Zfp652 Creb3l2 Smad5 Eif4b Klrc2 Arap1 Slc30a5 Snx32 Megf9 Ankfy1 Ctla2a Tcte3 Sec23ip Nat10
Hspa9 Rusc1 Rps29 Rspry1 Psme3ip1 Ifrd1 Cycs Srek1 Tagap Mrps18c Helq Sec61a2 Bbc3 Ly9 Calr3 1700030K09Rik Pafah2 Mettl25 Lta Ccdc59 Rab6a Rbm39 Zcchc4 Ubqln4 Rangap1
Lamtor2 Furin Itk Fcgr1 Ciao2a Snx27 Thumpd2 Ier5 Tcn2 Serac1 Gtf2h5 Fgl2 Lonp1 Catsperd Snf8 Mcm7 Ap4m1 Cetn4 Rlf Ubb Cst3 Slc7a1 Ptpn2 Myl12a Fcrl2
Glipr1 Etv6 Ccr9 Arl2 Rab5a Chchd3 Pla2g12a Cd200r4 Slf2 Kat7 Tnfrsf8 Foxj3 Med23 Ddit3 Sdcbp Hbp1 Dym Vps41 Lamtor4 Ermard Hspa14 Cdnf Rbm25 Actn2 Zfp317
Palb2 Dctn5 Natd1 Zfp933 Il6st Fabp5 Zfp318 Ddt Taf4b Kmo Exosc5 Bckdha Qser1 Gmfb Mrpl53 Lnpk Tex10 Slc5a6 Calm1 Atraid Bnip3l Dcaf1 Kcnn4 1600014C10Rik Zfp871
Gigyf2 Dmac2 Gspt1 Derl3 Il1rn Comtd1 Card6 Brat1 Atg5 Cul3 Zfp943 Zfp942 Nedd8 Ikbke Hook2 Gmpr2 Ccnt1 Ints12 Gstcd Pierce2 Ccpg1 Xpot Wipi1 Stub1 Smg7
